Organism: Homo sapiens
Source: MSigDB 2026.2.Hs, Human Phenotype Ontology

Members (5):
PGM3, TRAF3, SPINK5, IPO8, DOCK8

Gene set: HP_DRUG_ALLERGY
Drug allergy. Hypersensitivity in form of an adverse immune reaction against drugs. []
Exact source: HP:0410323
